Decreased Megakaryocyte Cell Number MP:0008255
Mus musculus, Enrichr library MGI Mammalian Phenotype Level 4 2024

Set type: genes associated with a phenotype
Resource: http://www.informatics.jax.org/

Genes (13):
- Cdk6 (cyclin dependent kinase 6)
- Fli1 (Fli1 proto-oncogene, ETS transcription factor)
- Foxp3 (forkhead box P3)
- Fubp1 (far upstream element (FUSE) binding protein 1)
- Fut7 (fucosyltransferase 7)
- Ifng (interferon gamma)
- Il6st (interleukin 6 signal transducer)
- Jak1 (Janus kinase 1)
- Mpl (Mpl proto-oncogene, thrombopoietin receptor)
- Osmr (oncostatin M receptor)
- Rgs18 (regulator of G-protein signaling 18)
- Thpo (thrombopoietin)
- Zfpm1 (zinc finger protein, multitype 1)
